Gene list: Cardiac rupture
Species: Homo sapiens
Database: Enrichr library Rare Diseases AutoRIF ARCHS4 Predictions
Set type: genes associated with a disease
Resource: https://amp.pharm.mssm.edu/geneshot/

Genes (200):
ABCC1, ABCD1, ACP2, ACP5, ACSL1, ADORA2A, AMPD3, ANXA11, ARAP1, ARHGAP31, ARHGEF11, ARHGEF2, ATP13A3, BCL3, C1QA, C1QC, C3AR1, CAPG, CAPZB, CCR1, CCR5, CCRL2, CD14, CD163, CD274,
CD4, CD40, CD68, CEBPB, CHMP4B, CHPF2, CLCF1, CMKLR1, CREG1, CSF1R, CTSA, CTSB, CTSD, CTSH, CTSL, CTSZ, CXCL16, CXCL3, CYP27A1, DHX58, DRAM1, EHBP1L1, EHD1, EHD4, ELF4,
ELL, EMILIN2, ENG, FAM20C, FCGRT, FLVCR2, FOLR2, FOSL2, FTH1, FTL, FURIN, GAA, GM2A, GNAI2, GNS, GPR84, GRAMD1A, GRINA, GRN, HCK, HELZ2, HEXB, ICAM1, IER3, IFI30,
IFNGR2, IGF2R, IL10RA, IL13RA1, IL1RN, IL27, IRAK2, ISY1-RAB43, LACTB, LAMP1, LGALS9, LGMN, LHFPL2, LILRB2, LILRB4, LILRB5, LRP1, LRP10, MAN2B1, MAP2K3, MAPKAPK2, METRNL, MGAT1, MMP14, MMP19,
MMP9, MOB3C, MSC, MVP, MYO9B, NAGLU, NFKB1, NFKB2, NFKBIE, NINJ1, NIPAL4, NPC2, NPL, NR1H3, NUCB1, OGFR, OSCAR, PDCD1LG2, PFKFB3, PI4K2A, PIK3R5, PILRA, PIM3, PLAUR, PLEKHM2,
PLEKHO2, PLXND1, PML, PNPLA6, PPARD, PPP1R18, PRKCD, PSAP, PTPN1, PXDC1, RAB20, RAB35, RAB5C, RAB7B, RAPGEF1, RELB, RIPK1, RNASE1, RNF19B, RNH1, SBNO2, SDF4, SEC61A1, SIGLEC1, SIGLEC9,
SIRPA, SLAMF7, SLC15A3, SLC16A3, SLC2A6, SLC43A2, SLC43A3, SLC49A3, SNX9, SOCS3, SOD2, SPHK1, SPSB1, SQOR, SRC, STAB1, STX11, TBC1D2, TBC1D2B, TCIRG1, TFE3, TGOLN2, TICAM1, TLN1, TLR2,
TMBIM1, TMEM127, TMEM51, TNF, TNFAIP2, TNFRSF14, TNFRSF1A, TNFRSF1B, TNIP1, TNS3, TOM1, TPP1, TRAF1, TRIM25, TRIP10, TSPAN4, TYMP, UNC93B1, USP12, VASP, VSIG4, WDR1, WDR81, ZC3H12A, ZDHHC5
